# 20368555-TS-4

Organism: Homo sapiens
Source: Harmonizome dataset GeneSigDB Published Gene Signatures
Set type: PubMedID
Association: gene-PubMedID associations by PubMedID of publication reporting gene signature
Measurement: association by data aggregation

Genes (45):
BRD2 NBR1 DOHH INPP5A TEX261 ATR PPP2R1A TCAP SETD2 PCGF1 KRT8 GTPBP6 SLC25A36 APOA4 DDX5 ZNF862 RNF44 KRT10 MYL6 ZKSCAN1 P2RY6 BIN1 PAN2 EIF4A2 CAPZA2
PSMB6 TSR3 TBCA B4GALT6 BRD8 GNB2 TK1 ASPHD1 PIKFYVE MLX YBX1 TIAL1 SMG7 ATP6AP1 PDXK CCS ENSA TLE1 RABGGTB BCKDK

Study: PMID:20368555
Link: http://genesigdb.org/genesigdb/signaturedetail.jsp?signatureId=20368555-TS-4
